Disease: glaucoma 3A
Species: Homo sapiens
Database: GenCC gene-disease validity submissions
Identifier: MONDO:0009277

Genes (1):
- CYP1B1 (cytochrome P450 family 1 subfamily B member 1): strong (autosomal recessive, Labcorp Genetics (formerly Invitae)) PMID:9097971 PMID:9463332; definitive (autosomal recessive, Laboratory for Molecular Medicine); definitive (autosomal recessive, G2P) PMID:9097971 PMID:9463332
